Factor: SUMO2 (small ubiquitin like modifier 2)
Species: Homo sapiens
Database: ChIP-Atlas target genes
Method: ChIP-seq peaks within 1 kb of the transcription start site, averaged over public experiments; at most 1,000 genes are listed

Genes ranked by mean peak score (1000):
RNASE4, ANG, KCNJ15, NCOA7, HSPA6, SPOP, ILF2, UTP11, KDM3B, ATL3, LTA4H, ZCWPW1, MEPCE, PLEKHG2, TDRD7, ZCCHC7, H4C8, DHX40, RFC1, RUFY1, PODXL2, HSPE1-MOB4, HSPE1, HSPD1, TRIP4,
PPP6R3, METTL26, POLR3E, AIP, PRMT5, HMGN4, RNF130, UCKL1, B4GAT1, AP2S1, PPEF1, TIA1, PAXBP1, DPP9, ELOVL2, SACM1L, VPS29, RAD9B, HLTF, KNL1, ZFR, TASOR, RAB11A, MTRNR2L2, ZBTB21,
DCT, ALKBH3, NDUFS7, PTPRF, TSN, PARP2, GSTA4, CFAP418, PDE4A, NPAS4, SNX32, XKR9, LACTB2, LASP1, BCAR3, FCHO1, PRRG2, NOSIP, LUC7L2, FMC1-LUC7L2, ARFGAP3, AEBP2, HDAC2, SMARCC2, PRCC,
PHF20, GNB4, QRICH1, MRPL24, ZNF225, POLG, FMC1, SUB1, POR, IKZF3, MTRNR2L8, SCNM1, LYSMD1, CHD2, NSUN5, UBE3C, CPM, WBP4, ELF1, ALOXE3, TMEM115, SHF, UNK, PGBD2, DRAP1,
C11orf68, TMEM259, RPS29, RPA2, PMVK, ZNF473, VRK3, TMEM101, HEMK2, TJP3, PER3, PC, DCP1B, STK25, SUMO2, TOP3B, WDR43, PCNX3, DNAJC11, FEM1C, COX16, ZNF839, AMN1, PSMB7, MAP3K11,
PDCD2L, WDR45B, EIF2D, TBL3, ABT1, DHX8, ZNF221, AARS2, E2F6, PWWP3A, CLPB, TMED1, PEMT, TFPT, PRPF31, RAB4A, ZNF223, RPS14, ZNF226, CCDC136, IFTAP, STX16, WDR36, KDM3A, MNT,
ATF7IP, OSCAR, NDUFA3, RPS16, GLS2, KMT5B, RHBDD1, HSP90AA1, C19orf53, LRIF1, ZNF747, RAPGEF1, POLR2J3, STIP1, FMNL3, TRMT44, ACOX3, MRFAP1L1, SPRTN, EXOC8, ZMAT2, YPEL1, CEP295, CCDC107, B4GALT7,
ZNF268, SCAPER, COPS7A, SNX15, TOMM22, ZNF280D, CYP2R1, COA8, BAG5, BIRC5, CLEC16A, ALKBH2, WHR1, DXO, PHF12, TRIM44, ZCCHC4, ING4, ABCA3, DGCR8, CHMP4B, SMN2, SMN1, TTC33, UBFD1,
EARS2, PTPRS, CDKAL1, NUDT9, CC2D1A, BRME1, POC1B-GALNT4, TBL2, GPR180, INO80B, MRPL45, H2AJ, OR1F1, KRR1, RRP1B, HSF2BP, USPL1, HMGB1, RPS7, RPL26, SLC27A4, MED4, SACK1D, CRBN, MYNN,
SMG8, ZNF628, REX1BD, CASP2, RNF216, BRAF, KBTBD7, SUPV3L1, TMEM185B, GPR137, SLC33A2, NUDCD1, CCDC174, DHRS13, HSP90AB1, GTF3C3, ZNF335, HYAL2, ANAPC11, ALYREF, GALK2, TM9SF1, MRPS23, NEK3, TTLL1,
RPL26L1, CCDC126, NPRL2, CYB561D2, TAOK2, PSMB6, SMARCD2, SSBP2, AK2, KBTBD6, RNF32, OTUB2, CSNK1D, TRA2B, CSTF1, AURKA, USP14, ZNF280C, YJU2, CBLL1, RBBP5, DNAJB1, ZZEF1, CYB5D2, MFAP3L,
PSMB2, SEC22B, PEX3, ADAT2, NUF2, NPM1, CDYL, RAD52, FIGNL1, RPS20, FRA10AC1, TRIM59, WDR70, WDR46, PFDN6, OSCP1, BTRC, RPL6, TACO1, AATF, LMCD1, SURF6, RPF1, TRMT2A, RANBP1,
RBM17, LOC101928764, CCDC90B, KANK1, TNFAIP1, IFT20, C15orf40, BBS1, ZNF547, TRAPPC2B, HDHD5, C8orf33, DYNLL1, CDIP1, USH1G, OTOP2, RTEL1, PDE8A, VAMP4, H2BC13, H2AC13, DGKE, C17orf67, RYBP, ZNF165,
CNTRL, ZGPAT, ARFRP1, ADGRL1, HSPH1, ZNF283, CCAR2, LEMD3, PPP1R37, ZNF227, C5, CHCHD3, TRAPPC3, MED31, C17orf100, YPEL3, EPRS1, C10orf88, SSBP1, MAPKAPK5, GGACT, CIAO3, PAFAH2, DNAJB6, RIOK2,
NSFL1C, ZNF649, ZNF420, RNASEH2C, RALBP1, ZNF562, PPP2R5B, FBXO31, H2BC14, H2AC14, FAF1, COA3, CNTD1, ASB6, POLR3F, DZANK1, UBE2S, ZNF117, ZNF398, FOXJ3, RAMAC, ZFYVE27, USP48, ZNF224, TXNDC9,
EIF5B, FANCD2, USP37, CNOT9, ABLIM3, UBR2, ZNF783, PAK1, XRCC5, PGAM5, ADSS2, HES4, PIGW, MYO19, SUGCT, MPLKIP, MLLT1, EBNA1BP2, CFAP57, ZUP1, SLC29A2, TCP1, MRPL18, RBBP8NL, MRPS16,
JOSD2, TIMM23, PPP4R3A, MRPL39, ZNF576, IRGQ, KMT2A, ORMDL3, SEC24B, SLC35A4, APBB3, BOD1, SRCIN1, GTF3C5, NOC4L, DDX51, USP30, MICOS13, HSD11B1L, EIF3D, COPS7B, MKRN2, THOC3, C2CD5, ZNF391,
CCDC59, CXXC1, NFYB, FAM53C, CDC25C, TRIAP1, COG2, USP36, SNX19, TUBD1, RPS6KB1, ANKRD54, ZC3H15, SART1, POLE4, SNRPB2, H4C3, POLA2, TFEB, RPL5, EVI5, TRAM1, SFMBT1, TSFM, HOXC5,
LCLAT1, SUGP2, ARMC6, BANP, DPP8, SLC31A1, FKBP15, FAM117B, ZMYM6, CALR3, C19orf44, GHDC, PSMD3, RPL31, ZNF212, ZNF444, STXBP3, DHX33, DHDDS, TOR1AIP1, AAR2, ETFBKMT, ZNF26, MCAT, YJU2B,
LZTR1, UTP25, LMAN2, ZNF331, API5, H2BC15, H2AC15, TCERG1, CYCS, ZNF518A, ZNF185, SNRPD1, MTERF1, DFFB, EIF1AD, BANF1, CTU1, CDK12, CEP104, HLCS, RBM48, PEX1, KXD1, VPS37B, THAP7,
KHSRP, MED16, DDX18, NFX1, APOLD1, ZDHHC8, POT1, NSD3, CSTF2T, SSNA1, ANAPC2, NME1-NME2, NME1, MIS18BP1, CTNNBL1, NDUFC2-KCTD14, NDUFC2, USP15, RPL23A, PPP1R12C, GARS1, MANSC1, NDUFAF5, ESF1, SSU72,
LEO1, JUP, UROD, TIMM22, DNAJC2, TTI2, DFFA, RCOR3, CBX4, KIF2A, ZNF230, LOC112694756, CDK5RAP3, PARG, MVB12A, HECTD3, H2BC11, H2AC11, TM7SF3, COPS4, EXO5, PPP1R13L, MTMR9, ZNF350, RPS13,
EIF3E, SLC5A3, MRPS6, TMEM43, ZNF155, SRSF1, GTF2H4, PPRC1, STAU1, FASTKD1, SEC31A, EXD1, CHP1, CDC16, TAMM41, RBSN, JMJD1C, PFDN4, PDZRN3, CCDC117, GSN, H4C11, SDF4, B3GALT6, LRRC59,
MRPS11, MRPL46, ZBTB7B, DGCR6L, SMIM12, EIF2B3, REEP3, SRF, HNF4G, CDK11A, ARRDC3, MRFAP1, ZBTB14, THAP9, FBRS, TOMM7, ATP5MJ, TAF7, SLC35B1, RPS6KB2, KLHL35, PHB1, CEP72, ZNF79, RPS26,
VTA1, NMBR, TCEA2, GARIN5A, EMC10, ELP3, CSTF3, CENPA, ZSCAN2, COX19, ZNF554, DDX41, UBE2Q1, PNPO, POLR2J, MEN1, ARHGAP39, ATR, TIMP2, TMTC3, CEP290, ITGB3BP, EFCAB7, KIF15, KIAA1143,
DIABLO, DUS3L, FAN1, PHAX, CCNJ, CLTB, DSTYK, NOC3L, TEX14, RAD51C, ZFPL1, CDCA5, CHEK1, SFSWAP, CHCHD4, HEMK1, ABCF2, RGPD2, RGPD1, SNIP1, PWP1, RAD51AP1, FERRY3, LOC100289561, AP3S2,
UBE2L3, SETMAR, RAB14, GSK3A, NAXD, VPS37D, ZNF567, STAG3, GPC2, MAJIN, MED15, SNRPC, STOML1, SMC3, CUL4A, RNF44, HHIPL1, SLBP, IDH3B, CCDC85C, CWF19L2, DAZAP1, SULT4A1, H2AC19, H2AC18,
PNPLA6, TMEM106B, ATG7, ARID1A, ARL8B, HTRA2, CRLS1, EIF3F, EZH1, SUPT7L, SLC4A1AP, XKR6, TBC1D23, HAX1, FAM133B, ATAD2, TIMM21, FBXO15, ATP5PO, AP2B1, TMEM80, DEAF1, DNAJC19, RPTOR, LYNX1-SLURP2,
LYNX1, ZNF749, C1orf159, RPP14, HTD2, LRRC14B, SURF4, DOCK3, PDRG1, MVK, RNF227, NADK2, ZNF891, ZNF10, ELOVL5, TRMT61B, NUP54, RNF24, IPO11, DCAF8, GGCX, ZNF140, PSMD6, EIF1B, NUP58,
CCT8, ABRAXAS1, ZFP1, YTHDF2, STK38L, ATP5MF-PTCD1, ATP5MF, HNRNPH1, DYM, LIN37, MGA, AIRIM, SEH1L, CAMTA1, DHX16, SLX4IP, ZFTA, STX18, RCAN1, SYMPK, FOXA3, VMA12, POLDIP2, FBXL19, WDR4,
TXNIP, ZBTB17, CKLF-CMTM1, CKLF, BEND3, EZR, URGCP, UBE2D4, UQCC4, TARBP2, MED23, ZNHIT6, UQCC6, KLF3, GSR, CENPF, RBM7, C11orf71, WDR24, SCRIB, ZNF256, ANXA2R, ZNF302, FOXK1, GTF3A,
ZNF830, CCT6B, TRIM45, XRRA1, SPCS2, KAT7, POLR1G, OAZ3, MRPL9, ENOX1, SAMD4B, MBTPS2, ITPRIP, PIK3C3, UBE2I, PPP6R1, RAD21, XPNPEP3, ST13, DEFB132, TIMM13, KIF20A, BRD8, PSMA1, MRPL3,
UBQLN4, SLC45A1, BMS1, PPFIA4, ERCC5, ZNF582, TSACC, CCT3, DNAJA3, ZNF428, PSMD9, HPD, RHEB, DECR1, NUCB1, TMEM268, BET1, DRG2, AR, RANBP2, DNAJC9, SF3A2, PLEKHJ1, LARP1, KLHL20,
TMX3, CCDC102B, SMIM13, PGPEP1, CRYBG1, CCDC124, AURKAIP1, MAMSTR, PLEKHG4, ZNF862, RRS1, FAAH, NDUFAB1, SLC25A40, DBF4, RBM28, FRG1, ELOC, TSR3, GNPTG, SLC39A3, RTTN, ATAD5, ALDH3B2, PBRM1,
GNL3, ATP6V1F, CAMLG, DPY30, TMEM186, PMM2, SKIC3, ARSK, TIPARP, H2BC12, H2AC12, SNAP29, PI4KA, NEURL4, FAM217B, AHCYL2, GORASP2, HMGB2, IFT56, ESCO2, FBLN2, MRPL2, KLC4, TAF5, SYCP2,
SETD1A, PPP1R12B, SF3A3, BRF2, PKD2L2, C2CD2, UBB, ZNF17, ADSS1, ENO1, DYNC2I2, KIFC1, GPC3, EIF5A2, RPIA, MED27, SDAD1, PEX5, EZH2, ALG10B, FAM111A, SNX17, EIF2B4, RAD54L2, PRDM15,
ZC3H3, ZNF764, EIF2S1, ATP6V1D, ALG10, EFHD1, ZNF565, ZNF146, SAFB2, SAFB, RFXANK, BORCS8, THOC1, VPS16, PCED1A, NUDT3, NFE2L1, C17orf75, RPL22, TAS1R1, NOL9, CWC25, DYNC1I2, ZNF383, RSAD1,
TSSC4, NDUFV1, BRWD1, PANK4, CNOT11, SNX16, PAMR1, TPR, ODR4, NBN, TMEM248, HDGF, PGBD4, EMC7, USP4, EPS8, RNF19A, SMIM8, CHMP1B, SAE1, ZNF770, BUB1B, KLHL25, GATB, ZNF12,
ITFG2, NEDD1, FAM174B, EFTUD2, DNAAF19, MTBP, MRPL13, PLEKHM3, ZNF285, CHERP, ZNHIT3, SLC33A1, ZNF84, PRKCH, BIRC2, SNX12, MIS18A, EIF2S2, WIZ, AAAS, SIN3B, ST3GAL2, MRPL15, ADPGK, ZNF570,
HEXIM1, ACBD4, ZBTB35, CLPTM1L, CACYBP, EIF3B, SGSM1, IFRD2, SLC37A4, SASS6, BCL7B, SAR1B, C14orf39, FAM220A, ZFP30, ATG2A, TSLIG3B, RC3H2, TBC1D15, NUP155, ARMC1, NCOA5, DMAC1, SAP30BP, RECQL5
